Organism: Danio rerio
Source: FishEnrichr library GO Molecular Function 2018
Set type: genes annotated to a Gene Ontology molecular function

Genes (48):
atp1a1a, atp1a1b, atp1a2a, atp1a3a, atp1b1a, atp1b1b, atp1b2a, atp1b2b, atp1b3a, atp1b3b, atp1b4, LOC571043, nherf1a, si:ch211-48m9, si:ch73-335m24, slc12a1, slc12a10, slc12a2, slc12a3, slc13a1, slc24a1, slc24a2b, slc24a3, slc24a4a, slc24a4b,
slc24a5, slc26a3.1, slc26a6l1, slc34a1a, slc34a1b, slc34a2a, slc34a2b, slc4a10a, slc4a10b, slc4a4a, slc4a4b, slc4a5b, slc4a7, slc4a8, slc8a1a, slc8a3, slc8a4a, slc9a2, slc9a5, slc9a6a, slc9a6b, slc9a7, slc9a8

Gene set: sodium ion transmembrane transporter activity (GO:0015081)
